# P3H4

Organism: Homo sapiens
Source: miEAA, NPInter mature

microRNAs (2):
- hsa-miR-1226-3p
- hsa-miR-877-3p
